Organism: Drosophila melanogaster
Source: Alliance of Genome Resources disease annotations
Evidence codes: IEA electronic annotation

Associated genes (2):
- htl (heartless): marker via orthology, IEA based on FGFR3 (Hsa)
- btl (breathless): marker via orthology, IEA based on FGFR3 (Hsa)

Disease: tonsil squamous cell carcinoma
A tonsil cancer that has material basis in squamous cells.
Identifier: DOID:0050920
Synonyms: tonsillar squamous cell carcinoma
Parent terms: is a pharynx squamous cell carcinoma; is a tonsil cancer
